RBMX2 (Homo sapiens): relations recorded in curated interaction databases

RBMX2 interacts with ARMC7 (IntAct) [PMID 33509932]; ATG16L1 (BioGRID) [PMID 30196744]; BMI1 (IntAct) [PMID 34316702]; BRD7 (BioGRID) [PMID 30940648]; BUD13 (IntAct/BioGRID) [PMID 22365833, 33509932, 33961781]; C1orf35 (IntAct/BioGRID) [PMID 32296183]; C8orf33 (BioGRID) [PMID 33961781]; CCNF (BioGRID) [PMID 36114006]; CDC5L (IntAct) [PMID 33509932]; CHMP4B (BioGRID) [PMID 31586073]; COMMD2 (BioGRID) [PMID 35271311]; COMMD4 (BioGRID) [PMID 35271311]; COMMD6 (BioGRID) [PMID 35271311]; CRIPT (IntAct) [PMID 33509932]; CRNKL1 (IntAct) [PMID 33509932]; CSNK2B (BioGRID) [PMID 35271311]; CWC15 (IntAct) [PMID 33509932]; CWC22 (IntAct) [PMID 33509932]; CWC27 (IntAct) [PMID 33509932]; DCAF5 (BioGRID) [PMID 33961781]; DDRGK1 (BioGRID) [PMID 32807901]; DDX21 (BioGRID) [PMID 33961781, 35271311]; DDX23 (BioGRID) [PMID 34079125]; DGCR8 (BioGRID) [PMID 33961781]; DHX16 (IntAct) [PMID 33509932].
RBMX2 interacts with DHX8 (IntAct/BioGRID) [PMID 22365833, 26186194, 34079125]; DHX9 (BioGRID) [PMID 35271311]; EAF1 (IntAct/BioGRID) [PMID 26186194, 28514442]; EFTUD2 (IntAct) [PMID 33509932]; ELAVL1 (BioGRID) [PMID 19322201]; ESR1 (IntAct/BioGRID) [PMID 31527615]; ESR2 (BioGRID) [PMID 29509190]; FAM133A (IntAct/BioGRID) [PMID 32296183]; FBL (BioGRID) [PMID 34079125]; FGFBP1 (BioGRID) [PMID 33961781]; FHIP2A (IntAct) [PMID 34882091]; FOXA1 (BioGRID) [PMID 27926873]; FZR1 (BioGRID) [PMID 33306668]; GNL3 (BioGRID) [PMID 35271311]; GPATCH4 (IntAct/BioGRID) [PMID 28514442, 33961781]; GPKOW (IntAct) [PMID 33509932]; H1-1 (BioGRID) [PMID 33961781]; H1-4 (BioGRID) [PMID 33961781]; H1-5 (BioGRID) [PMID 33961781]; H3C1 (BioGRID) [PMID 36089195]; H3C10 (BioGRID) [PMID 36089195]; H3C11 (BioGRID) [PMID 36089195]; H3C12 (BioGRID) [PMID 36089195]; H3C2 (BioGRID) [PMID 36089195]; H3C3 (BioGRID) [PMID 36089195].
RBMX2 interacts with H3C4 (BioGRID) [PMID 36089195]; H3C6 (BioGRID) [PMID 36089195]; H3C7 (BioGRID) [PMID 36089195]; H3C8 (BioGRID) [PMID 36089195]; H4C1 (BioGRID) [PMID 30804502]; H4C11 (BioGRID) [PMID 30804502]; H4C12 (BioGRID) [PMID 30804502]; H4C13 (BioGRID) [PMID 30804502]; H4C14 (BioGRID) [PMID 30804502]; H4C15 (BioGRID) [PMID 30804502]; H4C16 (BioGRID) [PMID 30804502]; H4C2 (BioGRID) [PMID 30804502]; H4C3 (BioGRID) [PMID 30804502]; H4C4 (BioGRID) [PMID 30804502]; H4C5 (BioGRID) [PMID 30804502]; H4C6 (BioGRID) [PMID 30804502]; H4C8 (BioGRID) [PMID 30804502]; H4C9 (BioGRID) [PMID 30804502]; HDLBP (BioGRID) [PMID 36244648]; HNRNPL (BioGRID) [PMID 35271311]; JMJD6 (IntAct/BioGRID) [PMID 28514442, 33961781]; JPH4 (IntAct/BioGRID) [PMID 28514442]; KIF2C (BioGRID) [PMID 33961781]; KNOP1 (IntAct/BioGRID) [PMID 28514442]; LRRC1 (BioGRID) [PMID 33961781].
RBMX2 interacts with MAGEB2 (BioGRID) [PMID 33961781]; MYCN (BioGRID) [PMID 35013218]; MYL1 (BioGRID) [PMID 33961781]; NIFK (BioGRID) [PMID 34079125]; NKAP (IntAct/BioGRID) [PMID 22365833]; NOP56 (BioGRID) [PMID 34079125]; NPM1 (BioGRID) [PMID 26186194, 33961781]; NR2C2 (IntAct/BioGRID) [PMID 26496610, 30463901]; NSD2 (BioGRID) [PMID 33961781]; NUP43 (BioGRID) [PMID 37689310]; PHF5A (IntAct) [PMID 33509932]; PLRG1 (IntAct) [PMID 33509932]; PNN (BioGRID) [PMID 33961781]; POLR1G (BioGRID) [PMID 34079125]; PPIL2 (IntAct) [PMID 33509932]; PRKRA (BioGRID) [PMID 33961781]; PRPF40A (IntAct/BioGRID) [PMID 22365833]; PRPF8 (IntAct) [PMID 33509932]; PURG (BioGRID) [PMID 33961781]; RAD18 (BioGRID) [PMID 31076518]; RAF1 (BioGRID) [PMID 36244648]; RANBP2 (BioGRID) [PMID 35271311]; RARA (BioGRID) [PMID 26186194, 33961781]; RBM28 (BioGRID) [PMID 33961781]; RBM34 (BioGRID) [PMID 33961781].
RBMX2 interacts with RBM48 (IntAct) [PMID 33509932]; RBM4B (BioGRID) [PMID 33961781]; RNF113A (IntAct) [PMID 33509932]; RPL11 (BioGRID) [PMID 33961781]; RPL13 (BioGRID) [PMID 33961781]; RPL13A (BioGRID) [PMID 33961781]; RPL14 (BioGRID) [PMID 26186194, 33961781]; RPL17 (BioGRID) [PMID 33961781]; RPL32 (BioGRID) [PMID 33961781]; RPL5 (BioGRID) [PMID 35271311]; RPL7A (BioGRID) [PMID 33961781]; RPL8 (BioGRID) [PMID 33961781]; RPS14 (IntAct/BioGRID) [PMID 28514442]; RPS6 (BioGRID) [PMID 33961781, 34079125]; RPS8 (BioGRID) [PMID 26186194]; RRP8 (BioGRID) [PMID 33961781]; RSBN1 (IntAct/BioGRID) [PMID 28514442]; SCNM1 (IntAct) [PMID 33509932]; SF3B1 (IntAct) [PMID 33509932]; SF3B2 (IntAct) [PMID 33509932]; SF3B3 (IntAct) [PMID 33509932]; SF3B4 (IntAct) [PMID 33509932]; SF3B5 (IntAct) [PMID 33509932]; SF3B6 (IntAct) [PMID 33509932]; SLX9 (BioGRID) [PMID 34780483].
RBMX2 interacts with SNIP1 (IntAct/BioGRID) [PMID 30404004, 33509932]; SNRNP200 (IntAct) [PMID 33509932]; SNRNP40 (IntAct) [PMID 33509932]; SNRPB (IntAct) [PMID 33509932]; SNRPD1 (IntAct) [PMID 33509932]; SNRPD2 (IntAct) [PMID 33509932]; SNRPD3 (IntAct) [PMID 33509932]; SNRPE (IntAct) [PMID 33509932]; SNRPF (IntAct) [PMID 33509932]; SNRPG (IntAct) [PMID 33509932]; SNW1 (IntAct) [PMID 33509932]; SRPK1 (BioGRID) [PMID 33961781]; SRPK2 (BioGRID) [PMID 33961781]; SRRM1 (IntAct) [PMID 33509932]; SRRM2 (IntAct) [PMID 33509932]; SRRM4 (IntAct/BioGRID) [PMID 32296183]; SRSF1 (BioGRID) [PMID 33961781]; SRSF12 (BioGRID) [PMID 33961781]; SRSF5 (BioGRID) [PMID 33961781]; SRSF8 (BioGRID) [PMID 33961781]; THNSL1 (BioGRID) [PMID 33961781]; TOP3B (IntAct/BioGRID) [PMID 24981860]; TUBA8 (BioGRID) [PMID 33961781]; WDR46 (BioGRID) [PMID 28514442, 33961781]; ZBTB2 (BioGRID) [PMID 33301849].
RBMX2 interacts with ZC3H18 (BioGRID) [PMID 29298432]; ZC3H3 (BioGRID) [PMID 33961781]; ZNF346 (BioGRID) [PMID 33961781]; ZNF512 (IntAct/BioGRID) [PMID 28514442, 33961781]; ZNF668 (BioGRID) [PMID 33961781]; ZRANB1 (BioGRID) [PMID 35944360].
RBMX2 is in a complex with BUD13 (IntAct) [PMID 14681455, 30765414, 31744343]; DDX46 (IntAct) [PMID 14681455, 30765414, 31744343]; HTATSF1 (IntAct) [PMID 14681455, 30765414, 31744343]; PHF5A (IntAct) [PMID 14681455, 30765414, 31744343]; SF3A1 (IntAct) [PMID 14681455, 30765414, 31744343]; SF3A2 (IntAct) [PMID 14681455, 30765414, 31744343]; SF3A3 (IntAct) [PMID 14681455, 30765414, 31744343]; SF3B1 (IntAct) [PMID 14681455, 30765414, 31744343]; SF3B2 (IntAct) [PMID 14681455, 30765414, 31744343]; SF3B3 (IntAct) [PMID 14681455, 30765414, 31744343]; SF3B4 (IntAct) [PMID 14681455, 30765414, 31744343]; SF3B5 (IntAct) [PMID 14681455, 30765414, 31744343]; SF3B6 (IntAct) [PMID 14681455, 30765414, 31744343]; SNIP1 (IntAct) [PMID 14681455, 30765414, 31744343]; SNRPA1 (IntAct) [PMID 14681455, 30765414, 31744343]; SNRPB (IntAct) [PMID 14681455, 30765414, 31744343]; SNRPB2 (IntAct) [PMID 14681455, 30765414, 31744343]; SNRPD1 (IntAct) [PMID 14681455, 30765414, 31744343]; SNRPD2 (IntAct) [PMID 14681455, 30765414, 31744343]; SNRPD3 (IntAct) [PMID 14681455, 30765414, 31744343]; SNRPE (IntAct) [PMID 14681455, 30765414, 31744343]; SNRPF (IntAct) [PMID 14681455, 30765414, 31744343]; SNRPG (IntAct) [PMID 14681455, 30765414, 31744343].